Organism: Homo sapiens
Source: miEAA, miRWalk GO mature

microRNAs (29):
- hsa-let-7a-5p
- hsa-let-7c-5p
- hsa-miR-122-5p
- hsa-miR-124-3p
- hsa-miR-1245a
- hsa-miR-128-3p
- hsa-miR-146a-5p
- hsa-miR-148a-3p
- hsa-miR-151a-3p
- hsa-miR-155-5p
- hsa-miR-182-5p
- hsa-miR-192-5p
- hsa-miR-193b-3p
- hsa-miR-197-3p
- hsa-miR-204-5p
- hsa-miR-215-5p
- hsa-miR-221-3p
- hsa-miR-222-3p
- hsa-miR-23a-3p
- hsa-miR-26a-5p
- hsa-miR-26b-5p
- hsa-miR-296-3p
- hsa-miR-335-5p
- hsa-miR-409-3p
- hsa-miR-615-3p
- hsa-miR-7-5p
- hsa-miR-744-5p
- hsa-miR-9-5p
- hsa-miR-96-5p

microRNA set: GO0001556 oocyte maturation
